negative regulation of cell-substrate adhesion
Xenopus laevis, Gene Ontology annotations

Any process that decreases the frequency, rate or extent of cell-substrate adhesion. Cell-substrate adhesion is the attachment of a cell to the underlying substrate via adhesion molecules.

Identifier: GO:0010812
Parent terms: is a negative regulation of cell adhesion; is a regulation of cell-substrate adhesion
Regulates: negatively regulates cell-substrate adhesion
Child terms with annotated genes: negative regulation of cell-matrix adhesion (2); negative regulation of substrate adhesion-dependent cell spreading (3)
Aspect: biological process
Evidence codes: ISO sequence orthology

Genes annotated directly (1):
- fzd4.S (frizzled class receptor 4 S homeolog): acts upstream of or within, ISO PMID:11044615

Further genes annotated to more specific terms (4):
ap1ar.L, ap1ar.S, itgb1bp1.S, pten.L
